# SK-MEL-30

Organism: Homo sapiens
Source: Enrichr library DepMap CRISPR GeneDependency CellLines 2023
Set type: genes whose CRISPR knockout reduces the fitness of a cancer cell line
Resource: https://depmap.org/

Genes (232):
TDG, AVEN, LIN9, HEMK2, H3C11, SCARB1, PNKP, NRAS, PDCL3, AGO2, FAM186B, EXOC8, OR4K1, CUL2, FAM229A, PDS5A, SHOC2, PDCD6IP, RAF1, WAPL, OST4, CD276, MATR3, MED19, STAC2,
RMI2, IPPK, SLC20A1, SUZ12, H3C3, SLC25A28, PTMS, OR2V1, RASA4, ASCC3, HK2, ARMC10, NSMCE2, CEP131, MSL1, RGP1, MGLL, SCG5, KISS1, LRRC71, CAPN10, TBX1, KRTAP5-3, VPS37C, DNAJC13,
SMG8, LRRC37A3, CSRP2, ELMO2, DGCR6, CSH2, GPAT2, DDX4, KLHL27, FANCM, DPY19L2, H3-3B, FAM91A1, ZNF428, PRDX2, BAP1, CA5A, FERMT2, ASH2L, OR6C6, METTL17, RBM15, CAND1, NUDT16L1, ARHGEF5,
DRAP1, AMY2A, TNPO1, KCNJ9, IFT74, LENG8, PNISR, C3orf38, CALML6, CNOT9, PTK2, MYO18A, TPRKB, PSMG1, ATP23, SLC3A2, XAGE3, SKIC2, CCDC74B, BRCA2, CXCL2, ANXA13, ZC3H13, DAXX, KDM1A,
TAS2R46, ATP5MC1, KIAA1143, FRG2B, CXXC1, LGALS9B, GOLGA6D, KIF14, ZFR, FBLIM1, LLPH, EMC1, MIB1, MUS81, DUXA, PDCL, ZC3H10, ITGAV, KCNJ4, SLC4A7, KRTAP4-3, TROAP, PRAMEF20, MAFF, CTAGE9,
MALL, BMF, RHOA, CEP290, ESRRA, OR4C46, GOLGA6L6, ACACA, EHMT2, TRMT10C, SOX10, BIRC2, TOX4, PTGER1, SLC25A38, PSRC1, COASY, MED10, MICOS13, TSEN34, OR4N2, UGCG, OR10C1, OR5L2, HSD17B4,
WDR26, BIRC6, GNAI2, GPATCH1, MAPRE1, ARMC1, LENG1, SLC25A5, ATRX, OGDHL, FAM50A, METTL1, PTTG1, ENKD1, SHLD2, KRTAP10-9, TPH2, FASN, CTSW, SDHAF2, TTC19, CPT2, CCDC6, POM121, USP18,
MTHFD1, TSFM, DOLK, RPS6KA4, DLST, PAX3, AHCYL1, TBC1D10B, AVPR1A, LRRC37A2, SP110, SVBP, CRTC3, GDPD2, MCMBP, SETD2, LMNB1, FAM25A, TNNT2, CKS2, COIL, TCERG1, ASB16, NHLRC1, H3C1,
SLC39A10, H2AC7, C9orf78, CCDC78, RB1CC1, TAF1D, KRTAP17-1, TSC22D2, LIN7C, CHCHD5, FAHD2A, SSX3, CRYGD, DAZL, TOR2A, FKBP1A, POT1, TEN1, CSNK1A1L, HESX1, STN1, H2BC18, BRAF, AKIRIN1, GPX8,
DNAJC2, LSM12, ATXN7L3, H3C10, YWHAG, OR2S2, MKRN1
